Organism: Caenorhabditis elegans
Source: Alliance of Genome Resources disease annotations
Evidence codes: IEA electronic annotation

Associated genes (1):
- nlr-1 (Neurexin like receptor 1): implicated via orthology, IEA based on CNTNAP2 (Hsa)

Disease: social phobia
A phobic disorder that involves social anxiety occurring only in specific public or social situations, interactions with others or being evaluated or scrutinized by other people.
Identifier: DOID:11257
Synonyms: social anxiety disorder; social anxiety disorders; social evaluation fear; social evaluation phobia; social phobias; sociophobia
Parent terms: is a phobic disorder
